ZNF232 human tf ARCHS4 coexpression
Homo sapiens, Enrichr library ARCHS4 TFs Coexp

Set type: genes whose expression correlates most with the named gene across public RNA-seq samples
Resource: http://amp.pharm.mssm.edu/archs4

Genes (299):
PSMB2, CTC-487M23.8, NDUFS5, MPHOSPH6, SNRPC, MGST3, ATP5MJ, EIF2B3, UBE2N, CNIH4, NDUFB4, NDUFA3, PAK1IP1, RPL39L, RP4-613B23.5, TP53RK, LSM5, TIMM8A, ATP5MK, IFT22, SERF1B, RBIS, MRPS18C, RP11-486M3.3, ATP5MC1,
ERVMER34-1, MT-CO2, RPL15, BEX2, RP11-317B17.3, GINS2, MRPL36, HSD17B7, MRPL47, H3P6, JADE1, TIMM8B, ABRACL, SMIM26, COX6A1, C11orf98, DCAF13, RPS5P2, PAICS, HAUS1, ELOB, SLIRP, MRPL27, AC011043.1, TPRKB,
RPL23AP65, ANAPC11, AUNIP, TIMM23, TMA7, RP11-15H20.8, PIN4, MAGOHB, EIF3M, RP11-240B13.2, PSENEN, BEX3, SNRPB2, NDUFAB1, MRPL57, TATDN1, LARP7, FAU, DYNLT2B, MRPL22, HELLS, NR6A1, CENPK, C1orf35, NME1,
PSMB5, SNRPD3, AIMP2, TERF1, CDC123, PPIL1, BCCIP, HNRNPA1P7, C17orf75, COX7C, NBDY, PSMB1, DNAJC19, PSMB6, COMMD1, POLR3G, SARNP, SLC16A1, TMEM258, XRCC5, BRIX1, HMGB2, MRPS17, POMP, NDUFB3,
TRMT10C, TIMM21, ATP5IF1, RPS14, SNU13, POLR2K, CDC26, VASH2, NAT16, ATP6V1G1, SUMO1, ENY2, COX16, RPL23A, SRP9, PFDN4, USP44, MRPL39, NDUFA13, EEF1E1, FAM133B, FIS1, HDAC2, RANGRF, CHCHD1,
TRMT112, POLR2G, SUMO2, PSMA3, NIFK, ADSL, NHP2, ZNF117, ATP5PF, PSMB7, MRPS21, RTRAF, NDUFA2, PSMA4, RAD51AP1, ULK4P1, HSPE1, PSMC1, KNOP1, MRPS10, UQCC2, PARK7, MED6, COX7B, SSBP1,
ATP5MF, GMNN, SNRPD1, ANKRD18CP, GGCT, TCEAL8, UQCR10, USP51, SNRPE, PCLAF, NOP58, NDUFB2, MSH2, YAE1, MRPL14, DMAC1, GTF3C6, PSMA2, HNRNPA1P2, RP4-641G12.3, GEMIN2, RP11-261B23.2, SF3B6, CHEK2, SERF1A,
THYN1, DNAJC8, COXFA4, TIPIN, LSM6, RBX1, TIMM13, ILF2, UCHL3, CRIPTO, TMEM14B, UQCRH, ZFP42, TXNDC17, NDUFAF4, SRP14, MALSU1, MED8, RP11-977G19.10, NCALD, LDHB, LSM3, SS18L2, RPP21, MRPL42,
HPF1, GTF2A2, DRG1, C11orf58, COX7A2, SEM1, NDUFC2-KCTD14, TMX1, SNRPF, EXOSC8, RAN, ATP5PO, ZNF738, NDUFA6, CXADR, HIKESHI, UPF3B, GPATCH4, SALL4, SUV39H2, HNRNPA3P9, CKS1B, MRPL51, NDUFB8, PUM3,
RBM8A, UQCRQ, UBL5, COA3, COPS9, ROMO1, TRBV10-2, HMGN3, POLR2I, PTMAP1, NDUFB6, MRPL13, TBCA, NDUFA12, RPP30, RP11-438E8.2, RPSAP53, COA4, SNRPD2, RPRD1A, BANF1, NAE1, RPL21, SINHCAF, COX6B1,
SSB, KGD4, L1TD1, AK6, H2AZ1, TAS2R1, EXOSC7, CEP85, MRPS23, ACAT2, TOMM5, POLR2F, PTMA, PET100, UBE2V2, SNRPN, FUNDC1, BOLA3, PSMD7, TMEM126A, NANOG, RP11-561O4.1, MRPL33, BUB3, LSMEM2,
BOLA2B, TIMM10, LSM7, ZNF878, DPY30, DGUOK, MRPL20, RPL23AP15, ESD, SNURF, PBDC1, NDUFAF2, EXTL2, SNRPG, FKBP3, COX17, NOP10, NDUFC1, CKS2, NAA10, TAF9, SNRPA1, LSM12, CIAO2A
